congenital muscular dystrophy-dystroglycanopathy type A2
Rattus norvegicus, Alliance of Genome Resources disease annotations

A congenital muscular dystrophy-dystroglycanopathy type A that has material basis in homozygous or compound heterozygous mutation in POMT2 on 14q24.3.

Identifier: DOID:0111240
Synonyms: congenital muscular dystrophy-dystroglycanopathy with brain and eye anomalies, type A2; MDDGA2; muscular dystrophy-dystroglycanopathy (congenital with brain and eye anomalies), type A, 2; Walker-Warburg syndrome or muscle-eye-brain disease, POMT2-related
Parent terms: is a congenital muscular dystrophy-dystroglycanopathy type A
Evidence codes: IEA electronic annotation

Associated genes (1):
- Pomt2 (protein-O-mannosyltransferase 2): implicated via orthology, IEA based on POMT2 (Hsa)
